Compounds and their targets, Probes & Drugs
Organism: Homo sapiens
Each line gives the genes, then the name.

TYR (cellular pActivity 4.84) -> PD180503
TYR (inhibitor) -> N-Caffeoyltyramine
TYR (inhibitor; biochemical pActivity 7.52); PPO2 (biochemical pActivity 7.52) -> neorauflavane
TYR (inhibitor; drug target) -> MEQUINOL
TYRO3 (biochemical pActivity 7.0); AXL (biochemical pActivity 6.57); MERTK (biochemical pActivity 8.77; cellular pActivity 8.01) -> UNC2250
TYRO3 (biochemical pActivity 7.26) -> TAM-IN-2
TYRO3 (biochemical pActivity 7.32); AXL (biochemical pActivity 7.43); MERTK (biochemical pActivity 8.54; cellular pActivity 7.69) -> UNC569
TYRO3 (biochemical pActivity 7.61); MERTK (biochemical pActivity 8.48; cellular pActivity 8.32); AXL (biochemical pActivity 8.04) -> BPR5K230
TYRO3 (inhibitor; biochemical pActivity 6.3); MERTK (inhibitor; biochemical pActivity 6.3); AXL (inhibitor; biochemical pActivity 6.15) -> SLC-391
TYRS (biochemical pActivity 8.53) -> Tyrosyladenylate
U38 (biochemical pActivity 4.16) -> Naphthol AS-E
U38 (biochemical pActivity 4.72) -> XX-650-23
UBA1 (biochemical pActivity 6.26); UBA2 (biochemical pActivity 6.26); UBE2E1 (biochemical pActivity 6.26) -> SCHEMBL15198146
UBA1 (inhibitor; biochemical pActivity 9.0) -> TAK-243
UBA1 (inhibitor; cellular pActivity 5.6); UBA3 (inhibitor; cellular pActivity 7.1) -> ABPA3
UBASH3B (biochemical pActivity 5.52); CCKAR (agonist; biochemical pActivity 4.4); FPR1 (antagonist) -> REBAMIPIDE
UBE2B (biochemical pActivity 7.6) -> TZ9
UBE2D1 (binding agent) -> EN450
UBE2D2 (binding agent) -> EN67
UBE2D3 (biochemical pActivity 5.59) -> PD199326
UBE2D3 (covalent) -> PD137364
UBE2D3 (covalent) -> PD137366
UBE2D3 (covalent) -> PD137368
UBE2D3 (covalent) -> PD137380
UBE2D3 (covalent) -> PD137382
UBE2D3 (covalent) -> PD137384
UBE2D3 (covalent) -> PD137386
UBE2D3 (covalent) -> PD137390
UBE2D3 (covalent) -> PD137392
UBE2D3 (covalent) -> PD137394
UBE2D3 (covalent) -> PD137396
UBE2D3 (covalent) -> PD137398
UBE2D3 (covalent) -> PD137400
UBE2D3 (covalent) -> PD137402
UBE2D3 (covalent) -> PD137404
UBE2D3 (covalent) -> PD137406
UBE2D3 (covalent) -> PD137408
UBE2D3 (covalent) -> PD137410
UBE2D3 (covalent) -> PD137412
UBE2D3 (covalent) -> PD137414
